Organism: Homo sapiens
Source: Enrichr library lncHUB lncRNA Co-Expression
Set type: genes whose expression correlates most with the named gene across public RNA-seq samples
Resource: https://amp.pharm.mssm.edu/lnchub/

Genes (100):
- APOBEC3G (apolipoprotein B mRNA editing enzyme catalytic subunit 3G)
- APOBEC3H (apolipoprotein B mRNA editing enzyme catalytic subunit 3H)
- APOL3 (apolipoprotein L3)
- C1QA (complement C1q A chain)
- C1QB (complement C1q B chain)
- C1QC (complement C1q C chain)
- CALHM6 (calcium homeostasis modulator family member 6)
- CCL5 (C-C motif chemokine ligand 5)
- CCL8 (C-C motif chemokine ligand 8)
- CCR1 (C-C motif chemokine receptor 1)
- CCR5 (C-C motif chemokine receptor 5)
- CD200R1 (CD200 receptor 1)
- CD48 (CD48 molecule)
- CD53 (CD53 molecule)
- CD74 (CD74 molecule)
- CD80 (CD80 molecule)
- CD86 (CD86 molecule)
- CLEC4E (C-type lectin domain family 4 member E)
- CLEC6A (C-type lectin domain containing 6A)
- CRTAM (cytotoxic and regulatory T cell molecule)
- CTSS (cathepsin S)
- CXCL9 (C-X-C motif chemokine ligand 9)
- CXCR3 (C-X-C motif chemokine receptor 3)
- CXCR6 (C-X-C motif chemokine receptor 6)
- CYBB (cytochrome b-245 beta chain)
- DOK2 (docking protein 2)
- FASLG (Fas ligand)
- FCER1G (Fc epsilon receptor Ig)
- FCGR1A (Fc gamma receptor Ia)
- FCGR1BP (Fc gamma receptor Ib, pseudogene)
- FCGR3A (Fc gamma receptor IIIa)
- FERMT3 (FERM domain containing kindlin 3)
- FPR3 (formyl peptide receptor 3)
- GBP1 (guanylate binding protein 1)
- GBP4 (guanylate binding protein 4)
- GBP5 (guanylate binding protein 5)
- GIMAP4 (GTPase, IMAP family member 4)
- GNGT2 (G protein subunit gamma transducin 2)
- GPR65 (G protein-coupled receptor 65)
- GPR84 (G protein-coupled receptor 84)
- GZMA (granzyme A)
- GZMB (granzyme B)
- GZMH (granzyme H)
- GZMK (granzyme K)
- HCST (hematopoietic cell signal transducer)
- HLA-DPA1 (major histocompatibility complex, class II, DP alpha 1)
- HLA-DPB1 (major histocompatibility complex, class II, DP beta 1)
- HLA-DQA1 (major histocompatibility complex, class II, DQ alpha 1)
- HLA-DRA (major histocompatibility complex, class II, DR alpha)
- HLA-DRB1 (major histocompatibility complex, class II, DR beta 1)
- ICOS (inducible T cell costimulator)
- IFI30 (IFI30 lysosomal thiol reductase)
- IFNG (interferon gamma)
- IGFLR1 (IGF like family receptor 1)
- IGSF6 (immunoglobulin superfamily member 6)
- IL10RA (interleukin 10 receptor subunit alpha)
- IL12RB1 (interleukin 12 receptor subunit beta 1)
- IL21 (interleukin 21)
- IL21R (interleukin 21 receptor)
- IL4I1 (interleukin 4 induced 1)
- IRF1 (interferon regulatory factor 1)
- ITGB2 (integrin subunit beta 2)
- KLRK1 (killer cell lectin like receptor K1)
- LAG3 (lymphocyte activating 3)
- LAP3 (leucine aminopeptidase 3)
- LAPTM5 (lysosomal protein transmembrane 5)
- LCP2 (lymphocyte cytosolic protein 2)
- LILRB1 (leukocyte immunoglobulin like receptor B1)
- LILRB4 (leukocyte immunoglobulin like receptor B4)
- LPXN (leupaxin)
- NKG7 (natural killer cell granule protein 7)
- NR1H3 (nuclear receptor subfamily 1 group H member 3)
- P2RY10 (P2Y receptor family member 10)
- PDCD1 (programmed cell death 1)
- PDCD1LG2 (programmed cell death 1 ligand 2)
- PLA2G2D (phospholipase A2 group IID)
- PRF1 (perforin 1)
- PSMB9 (proteasome 20S subunit beta 9)
- PYHIN1 (pyrin and HIN domain family member 1)
- SAMSN1 (SAM domain, SH3 domain and nuclear localization signals 1)
- SCIMP (SLP adaptor and CSK interacting membrane protein)
- SIGLEC10 (sialic acid binding Ig like lectin 10)
- SIGLEC7 (sialic acid binding Ig like lectin 7)
- SIRPG (signal regulatory protein gamma)
- SLAMF7 (SLAM family member 7)
- SLAMF8 (SLAM family member 8)
- SNX20 (sorting nexin 20)
- SP140 (SP140 nuclear body protein)
- SPI1 (Spi-1 proto-oncogene)
- STAT1 (signal transducer and activator of transcription 1)
- TAP1 (transporter 1, ATP binding cassette subfamily B member)
- TAP2 (transporter 2, ATP binding cassette subfamily B member)
- TBX21 (T-box transcription factor 21)
- TIGIT (T cell immunoreceptor with Ig and ITIM domains)
- TLR8 (toll like receptor 8)
- TNFRSF9 (TNF receptor superfamily member 9)
- TRAF1 (TNF receptor associated factor 1)
- TYROBP (transmembrane immune signaling adaptor TYROBP)
- XCL2 (X-C motif chemokine ligand 2)
- ZNF80 (zinc finger protein 80)

Gene list: LINC02528
